Disease: congenital fibrosis of the extraocular muscles 1
Species: Rattus norvegicus
Database: Rat Genome Database disease ontology annotations
Description: A congenital fibrosis of the extraocular muscles that is characterized by bilateral blepharoptosis and ophthalmoplegia with the eyes fixed in an infraducted position about 20 to 30 degrees below the horizontal midline and that has material basis in heterozygous mutation in the KIF21A gene on chromosome 12q12.
Identifier: DOID:0081015
Synonyms: CFEOM1; congenital fibrosis of extraocular muscles 1; CONGENITAL FIBROSIS OF EXTRAOCULAR MUSCLES TYPE 1; FEOM1; KIF21A-RELATED CONDITION; KIF21A-RELATED DISORDERS
Parent terms: is a autosomal dominant disease; is a congenital fibrosis of the extraocular muscles; is a Hereditary Eye Diseases
Evidence codes: ISO sequence orthology

Genes annotated directly (1):
- Kif21a (kinesin family member 21A): ISO from CTD; ISO from OMIM; ISO from ClinVar PMID:14595441; 1 more
